Organism: Rattus norvegicus
Source: Gene Ontology annotations
Aspect: biological process
Evidence codes: IEA electronic annotation; ISO sequence orthology

Genes annotated directly (1):
- Kcna5 (potassium voltage-gated channel subfamily A member 5): involved in, IEA; ISO

GO term: membrane repolarization during SA node cell action potential
The process in which an SA node cardiac muscle cell membrane potential changes in the direction from the positive membrane potential at the peak of the action potential towards the negative resting potential.
Identifier: GO:0086052
Synonyms: membrane repolarization involved in regulation of SA node cardiac muscle cell action potential; membrane repolarization involved in regulation of SAN cardiac muscle cell action potential; membrane repolarization involved in regulation of sinoatrial node cardiac muscle cell action potential
Parent terms: is a membrane repolarization during cardiac muscle cell action potential; part of SA node cell action potential
